Gene list: Proteins Involved in Congenital Hypothyroidism
Species: Homo sapiens
Database: Enrichr library Elsevier Pathway Collection
Set type: genes taking part in a curated pathway
Resource: http://www.transgene.ru/disease-pathways/

Genes (21):
CALCA SLC2A3 GNAS DUOX2 FOXE1 TSHB INS TSHR NKX2-1 PAX8 TG OPN1SW SERPINA7 GLIS3 ACE SLC2A1 AFP TPO SLC5A5 G6PD THPO
